Gene list: metabolismreview
Species: Homo sapiens
Database: Harmonizome dataset GeneRIF Biological Term Annotations
Set type: biological term
Association: gene-biological term associations from literature-supported statements describing functions of genes
Measurement: association by literature curation

Genes (8):
LEP, HCRT, APLN, ESR1, GHRL, FOXO1, SIRT1, SELENOP
